Organism: Mus musculus
Source: miEAA, KEGG mature

microRNAs (231):
mmu-miR-467g, mmu-miR-7a-5p, mmu-miR-497a-5p, mmu-miR-466d-5p, mmu-miR-27a-3p, mmu-miR-3105-5p, mmu-miR-301b-3p, mmu-miR-759, mmu-miR-425-5p, mmu-miR-26a-5p, mmu-miR-329-3p, mmu-miR-1306-5p, mmu-miR-674-5p, mmu-miR-3473d, mmu-miR-3065-5p, mmu-miR-876-5p, mmu-miR-296-3p, mmu-miR-3064-5p, mmu-miR-377-3p, mmu-miR-29a-3p, mmu-miR-466m-5p, mmu-miR-511-3p, mmu-miR-883a-3p, mmu-miR-665-3p, mmu-miR-31-5p,
mmu-miR-1199-5p, mmu-miR-466l-5p, mmu-miR-214-3p, mmu-miR-188-3p, mmu-miR-181a-5p, mmu-miR-129-2-3p, mmu-miR-340-5p, mmu-miR-466g, mmu-miR-804, mmu-miR-3082-3p, mmu-miR-3471, mmu-miR-466k, mmu-miR-3077-3p, mmu-miR-362-3p, mmu-miR-503-5p, mmu-miR-3089-5p, mmu-miR-122-5p, mmu-miR-3095-5p, mmu-miR-148a-3p, mmu-miR-216c-5p, mmu-miR-1187, mmu-miR-29b-3p, mmu-miR-9-5p, mmu-miR-182-5p, mmu-miR-16-5p,
mmu-miR-574-5p, mmu-miR-450b-3p, mmu-miR-3106-5p, mmu-miR-1198-5p, mmu-miR-468-3p, mmu-miR-350-3p, mmu-miR-297b-3p, mmu-miR-466a-5p, mmu-miR-466h-5p, mmu-miR-125a-5p, mmu-miR-466i-5p, mmu-miR-374c-5p, mmu-miR-883b-3p, mmu-miR-133a-3p, mmu-miR-152-3p, mmu-miR-129-1-3p, mmu-miR-24-3p, mmu-miR-489-3p, mmu-miR-146a-5p, mmu-miR-3470a, mmu-miR-5114, mmu-miR-486a-5p, mmu-miR-1931, mmu-miR-3105-3p, mmu-miR-297c-5p,
mmu-miR-1b-5p, mmu-miR-138-5p, mmu-miR-672-3p, mmu-miR-3104-5p, mmu-miR-19b-3p, mmu-miR-20b-5p, mmu-miR-106a-5p, mmu-miR-466n-3p, mmu-miR-17-3p, mmu-miR-743b-3p, mmu-miR-181b-5p, mmu-miR-539-3p, mmu-miR-466f-3p, mmu-miR-290a-5p, mmu-miR-136-5p, mmu-miR-466e-5p, mmu-miR-34a-5p, mmu-miR-148b-3p, mmu-miR-466i-3p, mmu-miR-5135, mmu-miR-381-3p, mmu-miR-541-5p, mmu-miR-5119, mmu-miR-466m-3p, mmu-miR-146a-3p,
mmu-miR-141-3p, mmu-miR-466d-3p, mmu-miR-669m-5p, mmu-miR-297b-5p, mmu-let-7i-5p, mmu-miR-378a-3p, mmu-miR-410-5p, mmu-miR-351-5p, mmu-miR-466n-5p, mmu-miR-200c-3p, mmu-miR-339-5p, mmu-miR-466p-5p, mmu-miR-17-5p, mmu-miR-331-3p, mmu-miR-3572-3p, mmu-miR-155-5p, mmu-miR-23a-3p, mmu-let-7b-5p, mmu-miR-3068-5p, mmu-miR-328-3p, mmu-let-7c-5p, mmu-miR-5125, mmu-miR-216b-5p, mmu-miR-3087-3p, mmu-miR-3110-5p,
mmu-miR-129-5p, mmu-miR-697, mmu-miR-134-5p, mmu-miR-669f-3p, mmu-miR-142a-3p, mmu-miR-706, mmu-miR-150-5p, mmu-miR-434-3p, mmu-miR-466f, mmu-miR-124-3p, mmu-let-7a-5p, mmu-miR-709, mmu-miR-3085-3p, mmu-miR-362-5p, mmu-miR-695, mmu-miR-466b-3p, mmu-miR-216a-5p, mmu-miR-15a-5p, mmu-miR-326-3p, mmu-miR-210-3p, mmu-miR-363-5p, mmu-miR-98-5p, mmu-miR-1195, mmu-miR-143-3p, mmu-miR-291b-3p,
mmu-miR-451a, mmu-miR-3057-3p, mmu-miR-324-3p, mmu-miR-466a-3p, mmu-miR-669c-3p, mmu-miR-202-3p, mmu-miR-875-5p, mmu-miR-3079-5p, mmu-let-7g-5p, mmu-miR-3067-5p, mmu-miR-20a-5p, mmu-miR-3075-5p, mmu-let-7d-5p, mmu-miR-195a-5p, mmu-miR-466f-5p, mmu-miR-200b-3p, mmu-miR-873a-5p, mmu-miR-3098-3p, mmu-miR-5133, mmu-miR-467f, mmu-miR-466j, mmu-miR-881-3p, mmu-miR-298-5p, mmu-miR-3100-5p, mmu-miR-1896,
mmu-miR-486b-5p, mmu-miR-466p-3p, mmu-miR-33-5p, mmu-miR-139-5p, mmu-miR-717, mmu-miR-146b-5p, mmu-miR-466o-3p, mmu-miR-203-3p, mmu-miR-466c-3p, mmu-miR-466h-3p, mmu-miR-149-5p, mmu-miR-342-3p, mmu-miR-3059-5p, mmu-miR-10a-5p, mmu-miR-3082-5p, mmu-miR-1953, mmu-miR-449a-5p, mmu-miR-3475-3p, mmu-miR-466e-3p, mmu-miR-1955-3p, mmu-miR-7b-5p, mmu-miR-743a-3p, mmu-miR-3473c, mmu-miR-30e-5p, mmu-miR-1961,
mmu-miR-186-5p, mmu-miR-330-5p, mmu-miR-19a-3p, mmu-miR-323-5p, mmu-miR-429-3p, mmu-miR-10b-5p, mmu-let-7e-5p, mmu-miR-1894-5p, mmu-miR-34b-5p, mmu-miR-466l-3p, mmu-miR-204-5p, mmu-miR-3102-5p, mmu-miR-3097-3p, mmu-miR-292a-5p, mmu-miR-3102-3p, mmu-miR-335-3p, mmu-miR-1904, mmu-miR-1960, mmu-miR-3097-5p, mmu-miR-125b-5p, mmu-miR-669m-3p, mmu-miR-505-5p, mmu-miR-297a-5p, mmu-miR-223-3p, mmu-miR-679-5p,
mmu-miR-367-3p, mmu-let-7f-5p, mmu-miR-546, mmu-miR-466q, mmu-miR-106b-5p, mmu-miR-144-3p

microRNA set: NOD-like receptor signaling pathway
